Organism: Homo sapiens
Source: Rat Genome Database disease ontology annotations
Evidence codes: EXP inferred from experiment; IAGP association of genotype and phenotype

Genes annotated directly (1):
- ACP5 (acid phosphatase 5, tartrate resistant): EXP from CTD; IAGP from ClinVar; IAGP from OMIM; 9 more

Disease: Combined Immunodeficiency with Autoimmunity and Spondylometaphyseal Dysplasia
Identifier: DOID:9003917
Synonyms: ROIFMAN IMMUNOSKELETAL SYNDROME; SPENCD; SPENCDI; Spondyloenchondrodysplasia with Immune Dysregulation
Parent terms: is a combined immunodeficiency; is a spondylometaphyseal dysplasia; is a autoimmune disease
